# UCCUCGG

Organism: Arabidopsis thaliana
Source: miEAA, miRBase Seed family mature

microRNAs (2):
- ath-miR2111a-3p
- ath-miR2111b-3p
